Disease: Lumbar disc disease
Species: Homo sapiens
Database: DisGeNET, curated associations
UMLS: C0221775
Class: Disease or Syndrome

Associated genes (5):
- CILP (cartilage intermediate layer protein): score 0.34; CTD; 0 papers
- COL9A3 (collagen type IX alpha 3 chain): score 0.33; CTD; 0 papers
- ASPN (asporin): score 0.32; CTD; 0 papers
- COL11A1 (collagen type XI alpha 1 chain): score 0.31; CTD; 0 papers
- THBS2 (thrombospondin 2): score 0.30; CTD; 0 papers
